# NKX1-2 (NK1 homeobox 2)

Organism: Homo sapiens
Source: ChEA3 tissue library, hematopoietic
Content: genes co-expressed with the factor in samples of this tissue

Co-expressed genes (299):
MYL7, KRT16P1, KRT16P2, DIO3, KRT16P3, SALL1, SOX17, EVX1, SLCO2A1, OR7E101P, NTS, OR5H5P, CLDN6, LIN28A, PODXL, IRS4, ARHGAP40, PRTG, FTH1P2, FBN2, SFRP2, ZIC3, SP5, SHISA6, BAMBI,
RPRM, SP6, GJA1, MATN3, HAND1, LHX1, APLNR, KRT8, BMP4, SPRY4, TBXT, COL11A1, LRRN1, ITLN2, TENM3, PITX2, FLRT3, FTH1P15, ATP12A, NES, COL26A1, GATA6, ACTC1, MAGEB17, CRIPTO,
NLGN4X, COL4A6, GRP, KRT18, CER1, FREM2, PEG10, CCKBR, CST1, LYPD6, CNTNAP2, SYTL5, HAPLN1, ISM1, CALCR, LIN28B, RHOBTB3, CST2, GPR37, RP11-359E7.3, GATA4, TEAD2, ALPK3, CDX2, TRABD2B,
LEFTY1, HAS2, ANO4, BMP2, CFC1B, SIPA1L2, CACNA2D2, LEFTY2, SLC7A8, KB-1269D1.8, TUBB2B, MYO3A, COL5A2, VANGL2, FBN3, GPRC5B, GSC, CFC1, ANKRD1, GRID2, CGNL1, EFS, SHISA3, P3H2, MSX2,
RP11-40A7.2, WLS, IGF2BP1, CDH2, SLC39A2, HCN4, RSPO2, VSTM2B, CST4, FSCN1, GLI3, AFDN, LAMA1, RAB15, KLHL4, FRAS1, EPPIN-WFDC6, ZIC2, GSTA2, RCOR2, FLT1, MMP15, PRR9, PRSS35, EMX1,
CAMSAP3, CYP26A1, DAB2IP, SMAD6, FZD7, TEAD1, KRT8P36, PCDH10, HSPB8, RBM24, TNC, GPC4, RP5-1155K23.4, ITGAV, SEPTIN10, AMOTL2, DAG1, PCDHA12, PWWP3B, MAP1B, HEY2, COL18A1, NUAK1, EOMES, FBLN2,
SOX9, L1TD1, ART5, FBXL7, SERPINH1, OR7E103P, FERMT2, GJA5, PCDHA11, KDR, NRK, COL4A1, EPHA2, ADAMTS12, PMP22, SCD, SEMA6A, RSPO3, FGF10, ALG1L7P, DSP, ADORA1, SC5D, MCHR1, CDH11,
OR52A1, FGF19, DLG5, FIGNL2, NXPH2, COL5A1, OR7E105P, KRT8P37, OLFM2, BMPER, LGR4, RP5-901A4.4, ARHGEF16, FLNC, SLC2A3, DISP3, KITLG, DAB1, IL17RD, NAP1L1P1, MYOCD, IGSF3, ACE2, SLC7A3, EPS8L2,
RASSF10, TUBB2A, ZNF423, ADGRL2, ENTREP1, ITGB1, FAM184A, SGCG, CLDN34, TFAP2A, NRP2, LRIG3, ST6GALNAC3, CAP2, ADAMTS19, E2F6P1, PALM3, PTPRG, TRIM71, CRABP2, COL13A1, GPRIN2, ADRA2C, DGKK, PCDH7,
SMARCA1, VRTN, FIBIN, RBPMS2, PSKH2, RP11-746P2.3, LGR5, PCDHGB7, PTPRU, GLRA4, TMEM88, LRRK1, MSANTD3-TMEFF1, DMRTA2, FBXO2, CTD-2537I9.19, CACNG7, GAL, SALL3, SH3PXD2B, SP8, DOK4, ID4, IGFBPL1, FAM20A,
LDB2, TFAP2C, ARHGAP42, APP, NAV2, MYH10, RASL12, MEX3A, SLC6A6, COL4A2, KIF1A, RAB3B, PTPN21, CD276, PLXNA2, PERP, ADAM19, TNNC1, GPC6, PCDHGC4, PRIMA1, PDPN, FBLN1, NUS1P2, MACROH2A2,
PCDH1, PRSS46P, TMEM229A, TBX3, SMIM10L2B, TRPA1, EPB41L2, PLCG1, MDK, GRHL3, SMTNL2, LOC102724560, CRB2, NLGN2, RAB25, CECR2, CHL1, ALPK2, ST6GALNAC5, NHLH2, SEPTIN11, NCKAP1, MARK1, UBE2SP1
